Signature: Sarcoma_Detwiller05_33genes
Species: Homo sapiens
Database: GeneSigDB
Description: Table 2. Expression levels of hypoxia-related genes significantly up-regulated in sarcomas *Some genes are represented by more than one probe set on the HG-U133A GeneChip.
Tissue: Sarcoma
Study organism: Human
Platform: affy_U133A
Source paper: PMID 15994966, Table21

Genes (26):
- ADM (adrenomedullin)
- ANGPT2 (angiopoietin 2)
- ANXA1 (annexin A1)
- ANXA5 (annexin A5)
- BNIP3L (BCL2 interacting protein 3 like)
- CD99 (CD99 molecule (Xg blood group))
- COL5A1 (collagen type V alpha 1 chain)
- ENO1 (enolase 1)
- HIF1A (hypoxia inducible factor 1 subunit alpha)
- IGFBP3 (insulin like growth factor binding protein 3)
- INS-IGF2 (INS-IGF2 readthrough)
- ITGA5 (integrin subunit alpha 5)
- LDHB (lactate dehydrogenase B)
- LOX (lysyl oxidase)
- PGF (placental growth factor)
- PGK1 (phosphoglycerate kinase 1)
- PLOD2 (procollagen-lysine,2-oxoglutarate 5-dioxygenase 2)
- SERPINE1 (serpin family E member 1)
- SERPINE2 (serpin family E member 2)
- SLC2A3 (solute carrier family 2 member 3)
- TGFB3 (transforming growth factor beta 3)
- TGFBI (transforming growth factor beta induced)
- THBS1 (thrombospondin 1)
- TXN (thioredoxin)
- VEGFC (vascular endothelial growth factor C)
- VIM (vimentin)
